Organism: Homo sapiens
Source: miEAA, miRTarBase mature

microRNAs (5):
- hsa-miR-125a-5p
- hsa-miR-16-5p
- hsa-miR-218-5p
- hsa-miR-484
- hsa-miR-615-3p

microRNA set: ZZEF1
